Transcription factor: TP63 (tumor protein p63)
Species: Homo sapiens
Database: ChEA3 tissue library, skin
Content: genes co-expressed with the factor in samples of this tissue

Co-expressed genes (300):
CRYBG1, ESRP1, PTBP3, MICAL2, JAG1, MTSS1, KIAA1671, ITGA6, CDS1, DOCK9, MAST4, TMEM154, PTP4A1, EGFR, MBOAT2, IQGAP1, CLCA2, PTPN3, GALNT3, LNX2, ERMP1, KDM7A, EHF, SACK1B, ABLIM1,
DST, TPD52, CDC50B, FRMD4B, B3GNT5, MAPK6, EMB, MAPK13, FAT2, CERS6, CAMSAP2, DSC3, CELSR1, MARK1, ZNF185, FGD6, CDH1, STRN, ATP5MC1P6, GJB2, FAM110C, FZD6, RASSF6, RCOR1, MAP7,
MAL2, STON2, NECTIN1, AHNAK2, KLF5, COL17A1, KLF3, MPZL2, SERPINB5, EXOC6B, SH3RF2, GRHL2, SDR42E1, SOX7, ZFP36L1, TC2N, GSK3B, IL1RAP, HSPA4L, CTNND1, KDM1B, CCNI, LPAR5, ERN1, RASSF9,
ATP11B, RAB27B, RNF128, RNF144B, NLRP3P1, GCLC, BNC1, RNF43, PRRG4, YWHAZ, SLK, CLDN1, OTX1, TMOD3, CEBPG, GAREM1, MFSD6, DSP, PPP1R13B, MCC, BHLHE40, AFDN, RAB10, CD2AP, MYO5C,
CDCP1, ARHGAP32, CCDC6, RAD51AP2, EPB41L4B, DDI2, DSG2, WASL, CCNG2, TAB3, NCKAP1, NDRG1, CPD, TMEM123, FHIP1A, EFCAB14, PITPNM3, ESRP2, KIAA1217, SPOPL, NET1, FERMT1, SLMAP, BMAL2, IL36R,
ERRFI1, EDARADD, INAVA, ALDH3A2, PPP1R14C, LAMC2, RIOK3, PPTC7, ADGRF4, AREG, PAK6, SELENOI, ARHGEF5, ARHGEF34P, PATJ, COL4A6, DSG3, MXD1, TJP1, NIPAL1, CA12, IRF6, UNGP3, SLC38A1, RBBP8,
MBNL3, CDH26, PARD6G, HOOK1, PLXNA2, PAX9, ADAM17, PERP, PLEKHA1, SACK1F, CHMP4C, MAP3K9, ZNF770, ITGB4, PTPN12, MOB3B, MPP7, PPP4R3B, ELF1, IL18R1, ASXL2, GRIP1, DLL1, PHEX, HOMER2,
ATL2, MRTFB, SYBU, ETS2, F11R, ZXDB, LRRC8B, GPT2, FAR1, SEMA4B, IL18, VEGFA, SPINT2, LRRC8C, GSDMC, GPBP1L1, SEMA4A, NPNT, BLNK, ACVR1B, ATP2C2, TCF20, RP11-250H24.2, SLAIN2, FAM135A,
MST1R, HES1, GNAL, HIPK3, COL4A5, CDH3, PCDHAC2, DAPP1, ENTPD3, C21orf91, LPCAT2, GPR87, GPX3, CMIP, YES1, ARAP2, DENND6A, SEMA3C, SDC1, MEF2A, ZNRF2, CORO2A, PLCH2, HIVEP1, COL7A1,
OGA, DLG1, ELK4, RFX7, SLITRK6, CLIP1, PTGFRN, NHSL3, ARHGEF12, OTUD4, CSDE1, LPAR3, LAMB3, TRIM29, GM2A, ABCA12, VPS4B, KLF7, FKBP5, BICD2, TET2, CNOT6L, SCYL2, ATP10D, CKMT1B,
PTPRF, CELSR2, DIP2B, VAV3, MAOA, RP11-17P16.2, CCSER2, MTUS1, SH3YL1, FLNB, MCL1, CKMT1A, KCTD1, TFCP2L1, FGFR2, TGFA, ITM2B, TNFRSF21, HACD2, TTC39B, UBE2H, RNF6, STIM2, YAP1, GRHL1,
YBX3, GCSAM, AFF4, S100A14, JAG2, AMMECR1, TAS2R6P, DICER1, SLC25A15P5, N4BP1, PKP2, LRP11, PLEKHG3, AFAP1L2, SGPP2, CNOT6, TET3, RIPK4, EFNB1, TNFRSF10A, SPDEF, GPSM2, SPAG1, LIMK2, DEF6
